Organism: Mus musculus
Source: Gene Ontology annotations
Aspect: molecular function
Evidence codes: IEA electronic annotation; ISO sequence orthology

Genes annotated directly (1):
- Hykk: enables, IEA; ISO; ISO (part of non-proteinogenic amino acid catabolic process; occurs in mitochondrial matrix) PMID:22241472

GO term: hydroxylysine kinase activity
Catalysis of the reaction: erythro-5-hydroxy-L-lysine + GTP = 5-phosphonooxy-L-lysine + GDP + 2 H+.
Identifier: GO:0047992
Parent terms: is a phosphotransferase activity, alcohol group as acceptor; is a amino acid kinase activity
